Pain
Homo sapiens, miEAA, HMDD precursor

microRNAs (8):
hsa-mir-96 hsa-mir-103a-1 hsa-mir-183 hsa-mir-34a hsa-mir-23b hsa-mir-3613 hsa-mir-103a-2 hsa-mir-182
